Organism: Homo sapiens
Source: Harmonizome dataset Heiser et al., PNAS, 2011 Cell Line Gene Expression Profiles (part 2 of 2)
Set type: cell line
Association: gene-cell line associations by differential expression of gene across cell lines
Measurement: gene expression by microarray

Low expression, continued:
GPR132, EN2, COL23A1, FGF7, HNF1A, SLC25A41, MSX1, ZNF423, KCTD8, ADAM7, FCRL6, RAB3IL1, LHX9, GDPD4, ADAMTSL4, MASP1, KLF15, BTNL9, GIMAP5, EPS8L3, CSF2, KIF17, PADI1, CLDN15, OR13C3,
XKR9, LAMB4, DPP4, UST, TRIM17, MEIG1, UCK2, SPANXD, MYOM3, OSBP, KCNC4, PDE1C, CDH6, SIGLEC8, MGST3, PRLHR, TMOD4, DCST1, IGFBP1, SETBP1, VCAM1, CR1, NELL1, SEMA5B, GSX2,
BNC1, ALPK2, GRK7, DES, LMAN2, TINAG, HAS1, LYSMD2, CCNO, ATP2B4, OR4C46, EFNB1, TYROBP, NKX2-2, TMEM109, DENND4B, ACVRL1, OPTN, SV2A, SHH, TUT4, GABRR2, LBR, SGIP1, RHAG,
EMILIN1, OR2T11, LDHAL6B, KCNS2, CSN1S1, AQP9, CLIC5, P2RX3, GALNT17, IER5, OR6B3, SLC2A3, CLCF1, DIRAS3, TMCC2, KRTAP4-3, POU3F1, TAAR8, DUSP2, PROP1, CHRNA9, TBX5, CKMT2, ADH1B, DUSP9,
LRTM1, IL38, SMCP, NAGS, CIMAP1C, FEN1, GZMK, NCAM1, CDX4, POLD1, RAB41, LMX1A, ZPLD1, NINJ2, PDE6B, OTOF, IL6R, ART3, CCDC28B, BEST4, PPARA, MCHR1, TKTL2, OR9A4, HRH2,
EGR2, MMP11, SIX6, DIRAS2, KCNH1, LIPT1, FLT1, RAMP1, OPCML, GJB3, SCML1, KHDRBS3, ABLIM2, CD1B, LIMK1, HSPG2, RPS4Y1, SEPTIN5, DNAJB5, GJA9, PNMA3, OR2M2, ENC1, STMN2, RNF17,
CPN2, FCGR2B, TSPAN8, RNF214, AMPD1, RIMS3, PIGC, CTRC, IL33, TCL1A, ACADS, TMEM108, CD84, OR2W5, PIK3CD, SLC10A6, EPHA6, IHH, DAGLA, POGK, SLC7A14, NKD2, TSPOAP1, HTR6, LTK,
OR2A2, CD83, ARSK, SLCO2A1, DYSF, TRIM31, LYZL4, GPBAR1, GRIK5, CFHR5, DRC2, COL7A1, AVP, TSPAN6, ADGRA2, KCNIP3, SLC4A9, MR1, TAMALIN, RBP5, NRGN, ARL9, PRSS16, SDK2, SOX30,
WFDC10B, GPR161, TMPRSS11A, SNPH, PDGFRB, GEMIN4, CDV3, KCNIP4, OR10A7, OSBPL3, TTLL2, SIX3, CDT1, SP100, SLC5A4, TRIML1, POU4F2, ADAM18, ERC2, UMOD, FCAMR, TRIM71, GRM8, ARID1A, MPST,
MOXD1, CPXM2, SLC26A2, COL12A1, TXLNB, AOC3, ARPC1B, SCN3A, OR8K5, TRPM6, THRA, CD164L2, GAL3ST4, LILRA3, CPSF4, CHRM2, GPR135, BEGAIN, SORBS1, LARP1, ZNF462, TRAF3IP3, CRIP3, FCGR2A, VTN,
SLAMF8, GJA5, HCRTR2, FZD2, RDH5, SOBP, DNASE1L3, AMTN, HMBS, SPN, SPANXN1, TAFA2, ALDH7A1, SLC6A20, SPSB2, ALPI, TRIP6, FCN2, UGT3A1, MAP7D2, CYP4F12, RRAD, MAPK4, IL7R, LYPD5,
PROC, CHST8, PLXNC1, CNKSR1, UPP2, FZD5, MDH1B, SH3GL3, RAMP3, TMEM43, SLC6A7, MRAP, TRIM52, TAF15, PGM2L1, FBN2, ZBED3, CCN5, DYNLT2, CCDC13, TIMP1, CEBPE, DNAJC5G, CNTN2, OR7C1,
KCNH2, TP53I13, GRID2, AGTR2, SKI, RAPGEF4, TRIM67, BMP1, USP2, TJP1, IVNS1ABP, COL4A5, RASSF2, SLC7A7, FMO1, BTNL2, RD3, TMBIM1, ADAMTS14, TAAR2, NOX5, FGF7P2, BCAN, CCDC27, NXT1,
LZTS1, NIPA2, CYP21A2, ATP10D, TF, FAM27C, ELMOD1, OPTC, PYGM, SLC4A3, MYOZ3, EPHA5, CLRN1, ZNF426, ACADL, CRLF3, NHS, TNFRSF14, PTK7, TNFRSF25, AFAP1L1, GLIS3, NTSR1, RTL3, MIA2,
LRRC3B, MUSK, OR51A2, IL1R1, SPIB, AIRE, SERPINB3, ANP32E, ASS1, TIGD5, GABBR1, ITK, IL12B, OGFR, CYS1, KLF1, GPR153, CEP164, ADCYAP1, LAX1, CHRNA7, FOXG1, TM4SF1, KLHL14, COL16A1,
CDK10, HNF4G, PRAMEF1, OPN1LW, OBSCN, COL25A1, KLHL6, SEC14L2, TFAP2D, ANKRD53, LIPG, LAG3, TMEM101, SACK1C, COL4A3, DMBX1, MPP4, KRTDAP, GPC1, CRHBP, CSF3R, LY6H, CNGA2, SLC7A3, DIAPH2,
SLC22A11, RTN4R, KLHL1, SCIN, NAT8, HFM1, FCER2, EHBP1L1, HOXA11, COX4I2, CASP10, SH3KBP1, ZNF683, HSPB9, PKIG, ADAM29, LIPJ, TM4SF5, FEV, SHOX2, OR10G9, SLC26A10P, FOXQ1, SH2D4B, HAS2,
CAMKV, IL25, PKD1L1, YIPF7, GALNT2, LAT2, GAPDHS, OR1J2, PTCHD3, SLC24A2, KCNA2, ATP13A2, FBH1, ATXN3, SUSD3, OR51D1, GPR32, FREM1, OFCC1, LDLRAD3, PTPRQ, GPR55, SEC16B, OR52K2, NLGN3,
KRT78, SOX17, ACR, PLEKHG5, EMP3, CHGB, EDA, GIMAP8, SORCS3, NR3C2, FGF19, GSTM2, KISS1R, PCSK1, GATAD2B, BMPER, GLRX5, RAB6B, HTR1E, KRT84, CD52, DMRTB1, SLC26A9, CPNE6, TLR10,
PLXNA2, HK3, OR2T27, DPYSL3, DZIP1L, RANGRF, GPR88, ODAD1, DSCAM, NUAK2, RNF44, CFH, FBXL13, FCHO1, TMEFF1, MEPCE, SELP, LY6D, DDX24, P2RY12, OR5B3, AKAP3, MUTYH, RSPO1, USH2A,
GNAL, LTBP2, FBXL16, CTRL, CYP3A4, FREM3, GBP6, RNF145, CCDC90B, RHCG, SPRR1A, DISP2, FMO6P, SSX8P, CNTNAP1, BBX, LSM11, PLAC9, DACT2, CDKN3, ATP11A, RPL19, CLIP3, SCML2, NTS,
PPBP, TMEM158, ESPNL, MET, POMC, BGN, KCNT2, KCNK2, CDCA4, LILRA4, STRA8, MMP7, SNX7, BAZ1B, KCNN1, OLFML2B, VIPR2, PITPNM2, HTR4, PAX7, ERN2, CCDC60, NTNG1, PLEK, APEX1,
PKN3, CHRNB1, BARHL2, RAX, HSD11B1, COL8A2, PRKCA, GAD1, ANGPTL2, PIGR, CD300C, NMUR1, FCHSD1, LAMC3, ARHGAP30, SGCD, AQP7P2, OR52J3, NFE2, NME5, HLX, SLC22A7, FCN3, FOXL2, DELEC1,
COL6A3, UPK1B, AADACL4, SH3PXD2B, CXCL14, ENPP6, CCDC8, VNN1, DGAT2, IGHV1-69, KIF1A, VWA3B, PRSS33, IFIT2, KCNK18, SPTB, SNCA, TPO, DGKI, FAM124B, NNAT, AMPH, BEX2, LIMS2, LAYN,
FBLN1, SLFN5, LCN10, LIF, SIGLEC7, TTC16, TTC29, CNTN5, PAXIP1, TMEM176B, CD300LG, CXCL2, MATN4, HHATL, FGF17, CD320, UBE2D2, SHBG, CD34, WNT11, ZCCHC12, PRDM16, FSHB, DMBT1, FCAR,
OR4F4, PDE6H, RGS7BP, ESD, CPN1, PNPLA1, AMHR2, TERT, GUCA1A, BSND, ADRA1A, HYCC1, MAGEA1, MELTF, NRXN2, PILRA, DAZL, KIR2DL4, STAB1, ZNF219, IHO1, SF3A2, RNASEH2B, ZIC3, MEGF11,
PLXNA1, LRRC20, COL4A6, DPY19L1, CYLC1, ADCYAP1R1, SLC36A2, ZP4, ACP1, NLRP10, NAV1, TDRD10, TSPAN17, OR3A3, ACRV1, IL1R2, TMEM39B, MOSPD3, MOV10L1, COL27A1, CCDC33, ST3GAL6, OXER1, STARD8, VN1R5,
FLT4, FLNC, PFDN2, CLK3, STX1A, S100A7A, IFNA4, PRPH2, GJA3, NAB2, CAMK2A, TEK, FOXC1, RSPO2, PLD4, RCAN2, PHACTR1, SYT2, SEPTIN11, APC2, RPL28, SEMA6C, ZIC4, PLAUR, FAT4,
INSIG1, ITIH3, TLCD5, PTMS, CCR2, KRT74, OR56A4, DIDO1, KCNA4, CAMP, DNAJB8, ICAM5, CRYGA, TGM6, MS4A12, ASB5, TMEM171, CANX, S100A6, TNNI3, KRTAP10-9, RASGRP1, ACTN1, CRIM1, EOMES,
PPP2R2B, NLRC3, CD70, AQP10, HSPBAP1, PAGE1, PRR9, ZBTB16, PARP15, SLC10A3, CDH4, MST1R, SPINK5, FSCN3, PABPC5, RASL10B, ZBTB12, SLC6A15, TNF, WNT10B, PCGF5, SUPT3H, DDX4, MPP2, ABI3BP,
CD7, CAMK2B, SYN1, KIR3DL1, GLDC, MICALL1, CDY1B, HOXD10, OR6B1, SH2B2, WNK2, SCN10A, CACNA2D4, HS3ST5, HEYL, MLLT6, CHRNA1, SLC12A9, C1QTNF2, NKX6-1, WNT3A, SIRPG, PLD5, IGLV3-16, CRB2,
ANK1, CLDN19, ANKRD20A2P, RTP3, NLGN4X, LARS1, DSG1, WDR41, SLC13A4, GPR83, LSP1, DOCK2, LAMA4, WNT8B, CCDC88C, AGBL4, SLC1A7, TDRD6, FXYD1, PRR7, ZNF276, ALPP, NTRK1, TPRXL, FBXO39,
MAP4K4, CDX2, ASPM, IGLV3-12, RGN, NTRK2, SLC28A1, XAGE5, SLC35F1, NLRP7, METTL5, MCOLN2, OR6N2, DRC5, MCF2L2, TMEM61, CCL2, ZFP36L2, ZBED2, SPRR2D, RAB32, CSAG2, APOB, RTP4, KCNJ8,
FCRL2, SEMA4G, CTDP1, SLC6A1, PDCD2L, NKAPL, IFIT3, CLLU1-AS1, PCP2, OR10G3, SIM1, GBP4, COL1A2, NEUROD2, GAS1, KCNQ2, MAML2, RPS25, PROCR, HNF1B, PNLIPRP3, NPR1, NKX6-2, DGKG, BEST1,
ST8SIA3, GDF3, FCRLB, KSR1, SYT13, ALG8, KCNH4, WNT5A, SOD3, KLHDC7B, OR1S2, HOXB1, IFT57, MYF5, ZNF354B, EPHB2, SOCS3, SLCO5A1, GCNT4, B3GALT6, ADAMTS4, ST8SIA4, HCST, SMC1B, C1QL1,
SIRPD, CYP3A7, ADAMTS12, GALC, ADGRF3, CD160, UTP4, ZFP28, CHRNB2, ULBP1, MYBPC2, CNTNAP4, ZNF212, FAS, CYTL1, OAF, HSD3B1, SPAM1, GPR25, VGLL2, CCL16, ARHGAP22, BEX1, SARM1, NKG7,
KIF25, PUF60, CATSPER1, TFAP4, WDR91, CSRP3, GPA33, EGFR, RYR2, ASRGL1, SLC6A9, SPATA18, ELK4, IL5, ADGRL4, PYGO1, LRRC32, MBL2, KCNK5, COL24A1, ZC3H3, EMILIN3, LILRB5, SFXN3, PSPN,
GALNS, OR2G2, OR4C12, CD37, FYRD1, COX7B2, STAG3, IL2RB, OR13C5, NR2C2, TLX1, XAGE1B, GSTM1, PTPRG, SAMD9, RAB3C, IL3, INTS6L, OR6C65, TTLL13, GRM3, CFAP52, SNCB, WIPF3, POLG,
STARD13, LAMB3, UNC5D, PARP8, SV2C, ADGRG5, DCTN3, THEM5, SUMF2, RXFP3, MFGE8, CACNA1F, RASL12, IL9, ALX4, NMBR, BCORL1, AMELX, CTSS, ANKH, ADGRG7, PCNX2, BRI3, ECEL1, KCNB2,
XRN2, NOTCH4, CKM, AHSG, MXI1, TBX21, KLK11, ACSL6, GRAMD1A, SLC25A43, GLP2R, ABCG8, CST5, EGFLAM, POU3F4, SGCB, ALLC, CDK5R2, DNAH8, BLK, EPHB6, ALDH1B1, OR10H2, DCLK3, PLCG2,
NRG4, ZNF474, NDP, PNPLA3, GNG11, SCARF1, COL21A1, POU3F2, SLC35F2, JAZF1, SLC36A3, SLCO4A1, POM121L2, TPM2, GPR176, ELAC1, SLAMF7, PMAIP1, UCP1, NR2F1, MORC1, FBN3, EGR4, CRMP1, GZMM,
ARMCX4, CYP11B2, ZNF488, ALDH1L1, SOX11, PAX4, TNNC1, AMDHD1, E2F4, CYCSP52, DHX37, STK32C, XKR4, NPTX2, PLA2G4E, KCNA3, DCHS2, TLL2, OR5H6, NFE2L3, TRIM47, CYP26B1, FRMD5, HCN1, GALNT13,
COL15A1, FGFBP1, SPATC1, EXOSC2, NOS3, RGS9, FLNA, PRKG2, H1-7, TCF7, PHC2, STAC2, G0S2, DPP6, MRGPRD, OIT3, PPIB, BTN2A1, PRAMEF17, CHRD, AASS, SCPEP1, ESAM, THBS2, SLC16A1,
CHST3, OR11G2, FAM107A, FEZ1, FKRP, VWCE, UGT2A1, EMB, ABCG4, FGF22, PTPRO, GREM2, ROBO3, ACAA2, EDAR, LHFPL6, SERPINA9, ITGA11, NRXN1, DMRTA1, SEMG2, MS4A2, ANPEP, ZNF454, MTHFD1L,
POLR1E, INPP4A, FFAR2, DRD5, TMPRSS12, PANX2, MTNR1A, SLC22A3, CYP3A5, TSC22D4, ADAMTS6, TBX20, PASD1, PTGIR, GAS6, CCL14, OR10J3, ACYP1, PAK6, SGCZ, PRAMEF11, APRT, KIF20A, NCK2, WNT7A,
PDE1B, FERD3L, CDH23, P2RX7, OR11K1P, FAM111B, CYP1A1, TMEM121, GPR150, CHAT, FMO3, GNAI1, MYLK2, TRIM41, GATA4, CD1E, ABCC10, OR5B2, BRMS1L, MYOZ2, MBP, PLCZ1, NARS2, AANAT, SLC22A14,
DHDH, GRM6, TRMT5, SMARCD3, CSDC2, MSLN, REG3G, GALR1, DPPA2, EXTL1, OR10AD1, VIP, SORCS2, COASY, OR2T10, CHRNA4, PGLYRP1, ELAVL3, DMKN, SRF, HYDIN, DLX6, SPOCK2, NEUROG1, TRBV3-1,
GP9, MAPT, ECE2, SLC22A15, SPRR4, TRGV5, IGLV9-49, ZNF496, KCNN3, SNAP25, KRT40, NLRC5, BOC, TMEM190, KRTAP6-2, CYP1A2, ITGA1, ARF6, PRRT2, KCNIP2, B4GALT2, TULP2, SLFN11, RXRG, C3,
ZBTB39, TEKT4, PRKAG2, CHN1, NFASC, PLA2G4D, SLC29A2, UBE2D1, CLCN4, SMAD3, CYP4A22, LMO1, SLC9A9, TNFSF14, ZMAT4, PPP1R2C, CFAP100, HS3ST1, B3GAT1, SPRY2, FAM50B, SCAP, SLC2A7, SLC5A7, SNAP91,
RELB, KCTD12, RUNX2, RDH11, SPACA5B, HMCN1, CCNB1IP1, NPTX1, GIMAP2, IL4, GCK, GABRG1, GPSM1, MAP2K6, HPCAL4, PAQR5, SCARB1, CLEC4M, CD53, SCN9A, COL5A3, KCNJ16, MAP3K12, OR2T29, CRNN,
VENTXP7, MCL1, TMIGD1, SLC38A3, UNC93B1, AADACL3, LCP2, DNAJC6, LRP1, TNP2, FOLR3, SH2D5, ZPBP, CDH13, PRG3, SCG3, KLHL4, TCERG1, WNT9B, CHD5, NMU, SEMA5A, GPR101, ASCL1, TMEFF2,
SCNN1G, AJAP1, ERH, HES7, KRTAP21-1, SULT1C3, FRAS1, ADAMDEC1, ZSCAN12, HYI, OR2A14, ZFHX4, USHBP1, UBLCP1, LYNX1, DNAH11, COL2A1, LAMA1, ALKBH2, GPX6, ADAM21, LBX2, SDHAF3, PSMB9, RFX4,
GPR82, CHAD, PALM2AKAP2, SEPTIN1, PAGE5, SLC24A4, P2RX1, ARHGEF4, PHOX2B, GRHPR, HOXA9, PAX8, OTOS, SERPINH1, SND1, EBF1, PLCH2, CNGB1, CLNS1A, HSD17B7, CFP, CMTM8, ABTB1, SLC39A4, TREML1,
TMEM64, SLC22A20P, STRA6, VGF, TFR2, KEL, C8B, STING1, MID1, ESR2, RAD52, CSN3, DSCR10, IGLV2-18, MYO7B, ICOS, ADAD1, SCRN2, ADAMTS2, PIM2, XK, LYPD4, SPATA4, NPC2, TFCP2L1,
OR5D3, PPM1M, MEST, KLKB1, TPSD1, FSD1, EIF5A2, SLCO3A1, ADA2, CA6, STOML2, OR4F17, TAP2, TRPV5, LEMD1, HS3ST3A1, NPM3, GPM6A, TMEM37, DMD, MRPS5, MIOX, MYH15, AKAP1, OR4F5,
PTPRD, CHST7, GNGT1, SPATA9, LYSMD4, ME3, ZC3H12A, PROK2, FBXL7, PRIM1, JAG2, FURIN, CNTN3, MAGEA5P, LRRTM3, CASC3, PTCH2, RUNX1, PAPPA2, F2R, AXIN2, AQP7, HTRA3, PDCD7, DPY19L2P2,
FADS6, ZNF804B, VIT, GPR148, TNFRSF8, UROC1, COL9A1, FAM76B, CARD11, HKDC1, HLA-DOB, CAVIN2, KARS1, COL5A1, OR2AT4, SULT2A1, PCGF2, IL23R, HBG1, IFI44, TSPAN18, PRTN3, ABCA13, FGF18, BEX5,
COLQ, CD300LF, RASGRP4, INHBA, SLC22A12, RPS13, NPR3, OR2H2, POLR3C, GPR149, SVEP1, ABI3, PRDM13, NR1I2, VNN3P, ALPL, CCDC86, GPR142, TRPV2, PI15, DSG3, CHI3L1, ZBP1, XG, ISLR2,
PKNOX2, HYOU1, GPR20, KIRREL2, VDR, OR51A7, PLOD3, BCL9L, TBX18, IGF2BP1, RPUSD2, MLANA, SERPINA12, POLD3, THYN1, IFI44L, NEUROG2, FAM53A, FETUB, CX3CR1, ISL2, FAT2, HOMER3, SMTNL2, FN1,
RHBDF2, VAV1, FOXP2, MMP3, MAOB, MAP6, PPP1R3A, CRISPLD1, PRPH, FYN, FGFRL1, ORM1, MPZL1, TMEM9, ADGRA1, CCR9, GIMAP6, RBPJL, MYCBPAP, CYP2S1, CORO6, SAMD4A, RIBC2, SLC30A2, ARPC5,
IL31RA, LRRC8A, FOXK1, MAP1B, WDR81, HTR1D, CPNE5, DISC1, ZNF114, SLC9A3, C4A, OR7A10, FOXC2, LRRC4B, DUSP22, TNNI2, NEFM, THBS1, OR6C74, SEZ6L, MAFB, SLC7A1, VCX3B, SULF1, PLAC1,
USP49, CUZD1, TTN, ASZ1, BBOX1, DPYD, NANOS2, HRNR, PLAT, LMNB1, CAPN6, LGALS14, SLC26A5, CBFA2T3, PVR, FOXF2, LEPR, GBA2, ADAM8, PLA2G1B, EIF2B2, CFHR1, ZNF354A, OR6V1, SHC1,
ZP3, NYX, CYP4F22, ABCB5, HS3ST2, TOX2, EVC, KIF14, NAPB, XKR5, IL15RA, CPSF2, PROX1, NKX3-2, KRTAP3-3, MAP3K14, TM6SF1, SCML4, CALCB, MRM1, SYT4, LILRB4, TIPE3, GSTM5, TMEM59L,
OR52E6, REG1A, CEACAM4, POU4F1, UTF1, SRGAP2, SH2D6, ZC3H12B, DKKL1, BNIP2, DEFB112, IRGC, SCN2B, CNGB3, DBF4B, LRRC49, SSX5, KRTAP1-5, NRN1, RNASE13, RYR1, FABP7, GALNT9, EFTUD2, MXRA5,
MYBPC3, WFDC8, PELI2, ZNF479, RAI2, COL6A1, PRDM1, CLEC3B, DNER, RPRML, CYP17A1, ADM, NRG2, PLEKHB1, UBE2E3, NHEJ1, TTC9B, HIF3A, RBMY1A1, SPRR2E, IL24, KIFC3, ATP10A, SIGLEC14, AQP12B,
CHDH, ADAMTS3, LILRA2, AIPL1, SPP2, SLC67A1-AS, CIDEC, CSMD2, FGF8, TMEM42, GFRA4, LILRB1, ZNF691, FGFR2, LRIT2, TSLIG3B, CLEC11A, ATP8B4, ZNF502, KLF6, MMS19, LAMC1, SLC35B4, NPY, TMEM123,
CATSPER4, GNAT3, TSLP, XKR7, IQGAP2, RASGRF2, RBBP5, ILF2, OR4M2, ANKRD45, ADAM19, HGF, THUMPD2, TTYH3, SEC11A, CDK5R1, GDF1, RPS6KA4, OR4B1, GYPA, DAAM2, SMOC2, GAS2L1, MMP28, KCNMB4,
TP63, PRKAG3, SPI1, SIPA1L1, SOX14, HMOX1, C1QTNF7, PCDH11X, PDE2A, BEX3, PLCD4, MAP1S, FEZF2, PODN, TEAD4, OR8J3, APOL3, CCN3, LTA, TCF23, MAP4K5, LAMA2, GCKR, CDA, FNDC1,
PIK3R1, CMTM3, PLCL1, WDR25, RIMS4, OVCH1, CSK, UCP3, HBG2, ROBO4, BRSK2, OR51F1, CABP4, FRMD1, TSPAN32, HEPACAM, USP28, GNB3, KCNK7, NKX2-1, LOH12CR2, ERF, FCGR1A, DRGX, PDE9A,
PHF21B, CMTM7, IL21R, SLAMF9, DAND5, TRDN, LRRC25, LIPN, AARSD1, CHST13, ITGBL1, C1QTNF5, DNAH2, BMP2, OR5B12, OR6P1, NELL2, AATF, GPR61, CD1D, PKP1, LGI4, LHFPL4, HACD4, SH3BP1,
LPL, COL22A1, KCNQ5, TTC22, BCS1L, CPT1C, ZSCAN21, ARHGAP28, APOL5, RECK, SNTG2, SPRED1, FCRL4, TRIM7, DACT3, FGF20, NTRK3, AFP, GBX2, OR5AP2, GRPEL2, CYP27C1, MUC4, FUZ, DOK7,
CTF1, DLGAP2, EPDR1, PGF, ITGA4, SLC4A4, GPR62, CALD1, GATAD1, PDZD4, CCKAR, TNFAIP1, HTRA1, NIT1, PANK3, UBAP2, SSR2, ZDHHC2, FOXE3, RIN3, OR13C4, BMP4, ALDH1A2, IFITM5, MGAT5B,
HOXD9, LRAT, LY6G6E, HMGN4, LPO, MTHFD1, CHST6, SLCO2B1, RAPSN, SCNN1D, NPM2, OR8H3, MS4A5, MAGEA8, FAM9A, PLB1, MYLK, RPL4, IL10RA, SLC18A1, TMEM145, OR8B3, CAV2, PTHLH, HCN4,
TMC8, AGPAT4, CNOT8, CYP4F8, CD247, STAC, HTR3C, GSDME, PCDH7, RGR, GNG2, ARPC2, ANKRD2, MTMR8, UNC45B, MSRA, SPARCL1, HMGB4, CYP2G1P, SLC19A3, SLC19A1, SLC6A6, SCT, RNF144A, CDO1,
DDX21, ATOH8, L1CAM, MYH13, IL1B, NPR2, GABRQ, IGSF21, CCDC3, TMEM51, MPO, CCDC82, CHST2, LARP7, CEP57, ERICH1, WNT3, OR51B6, VSTM2L, HPSE, ARHGAP6, FMNL1, CACNA1C, BCL11A, SPTA1,
TFPI, ZCCHC3, PRTFDC1, RNF26, GABRR1, SPTBN5, TMEM132B, OR10A3, MYH16, LCE2A, TNNT3, TCHH, JSRP1, CD5L, COL4A1, DMRT2, TSPAN7, PLXDC1, CUBN, ITIH2, SPANXC, CDY1, H4C7, KNDC1, SERPINE1,
SPON1, LST1, KCNJ5, ACTA2, DBX2, PRR18, LAPTM5, ADAMTS9, GRIA1, GRIN2B, ATG9B, HECW1, FSD2, MCM7, ARL10, SESN3, DEFT1P, ANTXR1, KRTAP9-2, TDRD5, KCNK15, LRRTM2, DIAPH1, ANXA10, DKK3,
PPP1R9A, ETV1, DPY19L2P1, PSME3, FNDC3B, ZNF550, B4GALNT1, ARSH, ATP2B2, KLHL32, NXF3, ALOX5AP, ALS2CL, HIPK2, FCRL3, GNA15, NLRP4, TRIM42, CHST14, BTNL3, DNMT3L, BMP8B, SLCO4C1, IFRD2, MEGF10,
ENPEP, OR2Y1, PCSK5, RASGEF1C, NRM, TMPRSS9, UGT1A1, RNF183, SSX6P, AIF1, SPTAN1, GABRA3, PGGHG, EIF3F, CLDN11, DDX43, SH3TC2, CTHRC1, RTP1, LINGO1, DACH2, ZNF202, OR1K1, POU2F3, NCAN,
KRT20, SLC29A4, VNN2, PROS1, CA14, TNFRSF1B, TRPV6, KCNB1, APOC1, SDK1, SPATA3, GATA5, SPEG, SCN2A, ACLY, DPEP2, CSF1, PCDHA3, ARMCX2, KLHL10, PLCB1, PDYN, RGS20, IVL, FMR1NB,
ESRRB, WDHD1, STXBP5L, PRG4, KLK1, HERC5, KRT5, PTPRN, DUOXA1, THAP8, UIMC1, KLK6, OGDHL, GPR139, L2HGDH, SLCO6A1, PRSS1, HTR2B, TNR, PSRC1, TMEM177, MYOC, PIF1, IFI16, FAM3A,
IFIT5, LILRB2, TIGD6, KCNK3, RELN, PRM2, KRTAP19-1, DLL3, SYT15, BDH2, GPR156, CSPG4, NDST3, SRPX2, ST8SIA1, EPB42, NFATC2, TBX15, NUDT11, CAND2, MGAT1, REG4, NOS1, TAC1, CLDN16,
PIM1, GBGT1, CYP7B1, DTD1, CDON, FGD3, GRIN3A, PCDH18, ARGFX, IKZF1, OR10R2, HOXB7, TSSK1B, CYP2W1, SLC6A17, PRKCE, XDH, DEFB105A, ZMIZ2, NALCN, KLHL29, PDE4A, SLC14A2, ANKRD31, APBA1,
COL4A2, CCL24, NES, RBP1, RCCD1, IGFBP6, ASB4, SIRAL2, SECTM1, S100A9, PTGER2, JAML, EXOSC1, PNMA1, CYP2A13, SIPA1, STARD7, VILL, PRAMEF15, DPY19L2, OR5B17, SFRP1, MFAP2, SPTLC3, ZDBF2,
MPP1, PCSK9, EDNRA, CAPG, ALX3, SYDE1, FBXW12, HYAL2, PRICKLE1, EHD2, TAFAZZIN, OLFM4, GJA8, CPVL, FAM27E3, CPA1, ADCY1, MCAM, F2RL1, CA4, TGFBR2, SIRPA, PAPLN, CES3, PLCD3,
SLC22A10, RS1, ANGPT1, PCDHA8, FMNL2, FOXN1, ZIC1, ZC3H12C, MPL, SMAD9, IGFL1, KLRC4, GLT1D1, MCTP1, ALOX5, IFIT1, SERPINA10, EXT2, EFHB, TRPM8, BUD13, LAIR1, CTTNBP2NL, TAS1R1, CIDEB,
CASP1, MUC13, CCDC102B, PRELP, ARC, MED24, FST, SATB1, POLR1B, MMP26, ARHGAP42, CAVIN3, FXYD5, TLR4, CCN2, SLC30A10, ASB18, CLDN2, LYL1, SERPINB5, S100A8, CD74, DPYSL4, ABLIM3, FCGR3A,
CCDC73, S100A5, LY9, HGFAC, FBXO40, CLDN22, B4GALT1, UPP1, LCE4A, REC8, EFEMP2, WDR86, IL3RA, ST6GALNAC3, TRAPPC4, CUTC, VSTM2A, DIRC1, LRRC38, CIMAP1A, TCEAL9, PLEKHG1, CNR2, CDH2, SSRP1,
CETN1, GDF2, STOX2, ROR2, CYSLTR2, NLRP8, MX1, UBE2H, CD14, CHRND, PLAG1, DPF3, BEST3, SEC14L4, RDH12, CLDN8, AGRN, SFTPD, DCX, CNTNAP5, GRIA2, SARDH, NXN, SLC41A3, SERPINB7,
MAP3K15, QKI, VPS37C, BRS3, CFHR4, SULT4A1, CYP4F11, GALP, SPOCK1, TLR1, RBPMS2, PSIP1, SATB2, RGSL1, TRPA1, CCL4, TMEM126B, TAGAP, TTL, CAGE1, TMEM47, CCDC80, CORIN, CBY2, OSR1,
FATE1, ACSL4, NLRP3, CPA4, GDF10, ERG, AFAP1L2, THSD7B, GLI2, PRX, PDZK1IP1, TMEM98, SAMD9L, LAGE3, TNC, CYP2C9, PRKAA1, NPY6RP, SLC6A2, CCL11, BARHL1, NID1, PSTPIP1, DUSP12, THG1L,
OR4N4, VASH1, MRAS, NOVA1, FBN1, ZNF662, KCND3, LCE1E, FEZF1, TMPRSS5, KIF7, LIPE, PTGES, LMOD1, ANKDD1A, PTPRB, ABCC9, NEUROD1, OLFML3, OR5F1, WFDC5, METRNL, FBXO41, PDCD1LG2, HS3ST4,
RBBP8, LGR6, PLA2G2A, DCHS1, GRM5, JPH2, PITPNA, MEOX2, PARVB, CH25H, ODAD2, IQCF2, UBQLN3, PLA2G2E, MRM2, BRD8, SEMA3D, PCYT1B, GLRA3, SCNN1B, PRND, NCAPG2, PRCC, MAGED4B, PODNL1,
PTGER4, FGF2, ROR1, WFDC2, OR2F1, MNS1, CD200, KLK5, HTRA4, PTPRR, NUDT1, ANKRD1, ADAM32, ELN, ATP1A3, LRRC3, SLC6A16, ADRB2, NPY1R, DPPA3, H2AC6, WDR17, SORBS2, CD109, ADGRL3,
DSEL, APOL6, KLRB1, GNAZ, WT1, RGS2, SOX15, ZNF746, CD180, TMC2, ITIH5, TGM4, NPY5R, TGFB1, SLC13A2, TAF10, FBLIM1, MYOZ1, MVD, FUT4, KIF3C, NSMCE4A, FEZ2, ALG9, SCEL,
OLFML2A, SLC8A1, PRSS12, CAV1, CADM3, PLA2G4A, ARSI, CALN1, PLA2G7, PLEKHG4, BID, KCNC2, XRCC3, NRG1, IL17RB, S100A2, KIAA1614, WNT4, CYRIA, IRS2, MMP2, ADGRD1, MICAL2, PTPRM, RNF150,
IRF1, PNN, SLC27A6, OR5D14, TYRP1, PAK3, COL6A2, NUDCD1, DLC1, GALNT12, ZDHHC1, ABCC4, TRIM29, CFAP184, TNFRSF10D, GRAMD1B, TNFAIP8, GPR17, DSC1, TLR3, OR13A1, LINGO2, HSD17B11, CLDND1, PRKRA,
STXBP6, DUSP21, IGFBP7, CCNA1, MUC15, MAP7D3, SIPA1L2, EGR1, MFAP5, TLR2, SCTR, DBX1, SLC2A12, GIPC2, ZFP36L1, MMP14, CALML4, CLDN1, HDAC5, SERPINB9, AKAP12, APOL1, CCDC50, AKT3, RLN3,
PLEKHA4, KIRREL1, SLC16A7, SLFN13, SLC5A1, GGT6, SERPINA3, PDE8B, BCL11B, PROZ, UNC5B, TWF2, LYN, BIRC3, MPPED2, IGFBP3, COL13A1, KLC3, LYPD1, TTPA, SLC28A2, OR10G8, ZNF786, AXL, HPGD,
VANGL2, DPEP3, GABRE, PLG, ASB9, GNG4, ZNF667, RHOF, TOX, TGM2, SLC43A3, NFIL3, TMEM176A, HBEGF, ZNF783, SYK, KRTAP10-2, BTN3A3, APOBEC3C, PDLIM7, SBSN, TRPV3, ALOX12P2, CD99L2, FXYD6,
OASL, EYA4, FSCN1, CFAP65, ADRA2C, FHOD3, GLT8D2, B3GNT5, GFRA1, DENND2B, TSPAN2, RGL1, PREP, ETS1, VIM, P3H2, RAC2, LRRIQ1, WIPF1, APBA2, FHL1, LOX, PANK4, PPP1R14C, SPARC,
RNASE1, KLHDC7A, SNTB1, OR6C4, SH3BP5L, SERPINE2, VGLL1, IGF2BP2, DZIP1, LCN2, GSTP1, NT5E

Gene list: HCC1419
disease: primary ductal carcinoma (Cell Line Ontology, CLO_0003636)
